Organism: Mus musculus (genes given as human orthologs)
Source: Harmonizome dataset MPO Gene-Phenotype Associations
Set type: phenotype
Association: gene-phenotype associations from phenotyping studies of knockout mice
Measurement: association by various assays depending on phenotype

Genes (3):
INTU FUZ RFX4

Gene list: small floor plate
reduced size of the specialized glial structure (non-neuronal cells) situated at the ventral midline of the embryonic neural tube; this structure spans the anteroposterior axis from the midbrain to the tail regions, separating the left and right basal plates of the developing neural tube, and serves as an organizer to ventralize tissues in the embryo as well as to guide neuronal positioning and differentiation along the dorsoventral axis of the neural tube (Mammalian Phenotype Ontology, MP_0000927)
Link: http://www.informatics.jax.org/searches/Phat.cgi?id=MP:0000927
